Organism: Rattus norvegicus
Source: miEAA, GO Annotations indirect mature

microRNAs (3):
- rno-miR-30a-5p
- rno-miR-292-5p
- rno-miR-30e-5p

microRNA set: regulation of postsynaptic dense core vesicle exocytosis (GO:0150044)
